Organism: Homo sapiens
Source: Gene Ontology annotations
Aspect: cellular component
Evidence codes: IDA direct assay; IEA electronic annotation

Genes annotated directly (2):
- DAB2IP (DAB2 interacting protein): part of, IDA (existence overlaps response to endoplasmic reticulum stress) PMID:18281285; IEA
- ERN1 (endoplasmic reticulum to nucleus signaling 1): part of, IEA

GO term: AIP1-IRE1 complex
A protein complex consisting of IRE1 (inositol-requiring enzyme-1) bound to AIP1 (ASK1-interacting protein 1/DAB2-interacting protein).
Identifier: GO:1990597
Synonyms: IRE1-DAB2IP complex
Parent terms: is a protein-containing complex
